glucose transporter type 1 deficiency syndrome 2
Mus musculus, Alliance of Genome Resources disease annotations

A dystonia characterized by paroxysmal exercise-induced dyskinesia involving transient abnormal involuntary movements in the exercised limbs that has material basis in heterozygous mutation in the SLC2A1 gene on chromosome 1p34.

Identifier: DOID:0090045
Synonyms: childhood-onset GLUT1 deficiency syndrome 2; dystonia 18; DYT18; GLUT1 deficiency syndrome 2; GLUT1DS2; PAROXYSMAL EXERCISE-INDUCED DYSKINESIA WITH OR WITHOUT EPILEPSY AND/OR HEMOLYTIC ANEMIA
Parent terms: is a autosomal dominant disease; is a glucose transporter type 1 deficiency syndrome; is a dystonia
Evidence codes: IEA electronic annotation

Associated genes (1):
- Slc2a1 (solute carrier family 2 (facilitated glucose transporter), member 1): implicated via orthology, IEA based on SLC2A1 (Hsa)
